Organism: Homo sapiens
Source: Harmonizome dataset GO Biological Process Annotations 2015
Set type: biological process

Genes (1):
- AGT (angiotensinogen)

Gene set: uterine smooth muscle contraction
A process in which force is generated within smooth muscle tissue, resulting in a change in muscle geometry. This process occurs in the uterus. Force generation involves a chemo-mechanical energy conversion step that is carried out by the actin/myosin complex activity, which generates force through ATP hydrolysis. The uterus is a muscular organ of the female mammal for containing and usually for nourishing the young during development prior to birth. (Gene Ontology, GO_0070471)
Link: http://amigo.geneontology.org/amigo/term/GO:0070471
